Mitochondrial aldehyde dehydrogenase (ALDH2)
Therapeutic Target Database, clinical trial target

Gene: ALDH2
Synonyms: Aldehyde dehydrogenase, mitochondrial; ALDM; ALDHI; ALDH-E2; ALDH class 2
Class: Aldehyde/oxo donor oxidoreductase
EC number: EC 1.2.1.3
Function: Second enzyme of the major oxidative pathway of alcohol metabolism. Catalyzes the chemical transformation from acetaldehyde to acetic acid.  Additionally, functions as a protector against oxidative stress.

Drugs by highest clinical status
Phase 2: ALD-401 (modulator)
Phase 1: GS-6637 (inhibitor); ANS-6637 (inhibitor); FP-045 (agonist)
Terminated: Daidzin (inhibitor)
Investigative: ISOFORMONENTIN (inhibitor); prunetin (inhibitor); CVT-10216 (antagonist); crotylaldehyde (inhibitor); Nicotinamide-Adenine-Dinucleotide (inhibitor)
